Organism: Homo sapiens
Source: Enrichr library Rare Diseases AutoRIF ARCHS4 Predictions
Set type: genes associated with a disease
Resource: https://amp.pharm.mssm.edu/geneshot/

Genes (200):
ABCA2, ADAM11, ADCY1, ADGRB2, AGAP2, AK5, ANK2, APBA1, APBB1, APLP1, ARNT2, ASPNAT, ATP1A3, ATP2B2, ATP2B3, ATP6V0A1, B3GAT1, BRSK1, BSN, CA11, CABP1, CADM2, CADM3, CALM1, CALM3,
CALY, CAMK2A, CAMK2B, CAMK2N1, CAMKK2, CASKIN1, CCK, CDK5R2, CEND1, CHD5, CHN1, CHRM1, CLIP3, CLSTN3, CNTNAP1, CPLX1, CPLX2, CPNE6, CREG2, CTIF, DIRAS1, DIRAS2, DLG2, DLG4, DLGAP1,
DNAJC6, DNM1, DNM3, DOCK3, ENC1, EPB41L1, FAIM2, FAM131B, FAM163B, FBXL16, FGF1, GABBR1, GABBR2, GABRA1, GABRA4, GABRD, GALNT17, GAS7, GDI1, GNAO1, GPRC5B, GRIN1, GRIN2A, HAPLN4, HCN2,
HPCA, HPCAL4, IDS, IQSEC3, JPH3, KCNA1, KCNA2, KCNC1, KCNC2, KCNH3, KCNJ4, KCNJ9, KCNQ2, KCNS1, KCNT1, KIAA0513, KIF1A, KIF1B, KIF3C, KIF5A, KNDC1, LGI3, LMTK3, LONRF2, LYNX1,
MAP1A, MAPK8IP1, MAPK8IP2, MAPRE3, MAPT, MOBP, MTURN, NAPB, NCDN, NCS1, NDRG2, NDRG4, NFASC, NGEF, NPTX1, NPTXR, NRGN, NRXN2, NYAP1, OLFM1, PACSIN1, PAQR6, PCDHGC5, PDZD4, PEX5L,
PHF24, PHYHIP, PIANP, PLEKHB1, PNMA8B, PPFIA4, PPP2R2C, PREPL, PRKAR1B, PRRT2, PSD, PSD3, PTPN5, RAB3A, RAB6B, RAP1GAP, RAPGEF4, RAPGEF5, RASGRF1, RBFOX1, RIMS3, RP5-1187M17.10, RPH3A, RUNDC3A, SCAMP5,
SCN1B, SCN2A, SCN2B, SEPTIN4, SEPTIN5, SLC12A5, SLC17A7, SLC1A2, SLC22A17, SLC25A23, SLC6A1, SLC6A17, SLC6A7, SLC8A2, SNAP25, SNAP91, SNCB, SNPH, SPOCK1, SPTAN1, SPTBN4, SRCIN1, STX1B, STXBP1, SULT4A1,
SV2A, SV2B, SYN1, SYN2, SYNGR1, SYNPR, SYP, SYT1, SYT11, TMEM130, TMEM151A, TMEM151B, TMEM235, TMEM59L, TMOD2, TPPP, TSPAN7, TUBB4A, UNC13A, UNC5A, VAMP2, VSNL1, YWHAG, YWHAH, ZNF365

Set: Landau-Kleffner syndrome
